Laminin receptor 37/67kDa (LRP/LR)
Therapeutic Target Database, patented-recorded target

Gene: RPSA
Synonyms: Small ribosomal subunit protein uS2; NEM/1CHD4; Multidrug resistance-associated protein MGr1-Ag; Laminin-binding protein precursor p40; Laminin receptor 1; LamR; LBP/p40; LAMR1; LAMBR; Colon carcinoma laminin-binding protein; 67LR; 67 kDa laminin receptor; 40S ribosomal protein SA; 37LRP; 37/67 kDa laminin receptor; 37 kDa laminin receptor precursor
Function: Required for the processing of the 20S rRNA-precursor to mature 18S rRNA in a late step of the maturation of 40S ribosomal subunits. Also functions as a cell surface receptor for laminin. Plays a role in cell adhesion to the basement membrane and in the consequent activation of signaling transduction pathways. May play a role in cell fate determination and tissue morphogenesis. Acts as a PPP1R16B-dependent substrate of PPP1CA. Required for the assembly and/or stability of the 40S ribosomal subunit.

Drugs by highest clinical status
Patented: PMID25747044-Compound-miRNA (inhibitor)
